zidovudine
Homo sapiens, DSigDB

Evidence: text mining of abstracts

Genes named with it (29):
- AGRP (agouti related neuropeptide): PMID 23825876, 23728147, 23347580, 23272094, 24069036, 20515418
- AKR1B1 (aldo-keto reductase family 1 member B): PMID 20603199, 20623476, 20066675, 22470896, 19806380, 23719881
- ATP8A2 (ATPase phospholipid transporting 8A2): PMID 20218622, 22766015, 22132978, 24814050, 24556140, 22379084
- BBS9 (Bardet-Biedl syndrome 9): PMID 21435647, 20578520, 23416289, 23454677, 23411018, 22858583
- CASP3 (caspase 3): PMID 23227217, 20036318, 21461578, 23645216, 21502917, 21502917
- CCR5 (C-C motif chemokine receptor 5): PMID 20518583, 22023092, 22901310, 22901310, 20518834, 22162985
- CD4 (CD4 molecule): PMID 19745752, 22493326, 20229789, 20543706, 19838128, 19864957
- CD8A (CD8 subunit alpha): PMID 20980480, 23392464, 19467895, 22816032, 21457133, 25024872
- CDT1 (chromatin licensing and DNA replication factor 1): PMID 21540109, 21540109, 22357561, 23072916, 23072916, 22136805
- CYGB (cytoglobin): PMID 21703735, 24073792, 22155910, 23112805, 23781857, 21730243
- CYP2C8 (cytochrome P450 family 2 subfamily C member 8): PMID 21703735, 21703735, 22645092, 23112805, 23112805, 22213407
- DDR2 (discoidin domain receptor tyrosine kinase 2): PMID 21494911, 24940681, 22132978, 19887649, 24690945, 21487108
- GYPE (glycophorin E (MNS blood group)): PMID 24631340, 21856742, 23782005, 24400440, 22028316, 22028316
- HBB (hemoglobin subunit beta): PMID 24503641, 22009899, 23481669, 20854205, 23555926, 22545210
- IFNA1 (interferon alpha 1): PMID 21080125, 20585095, 23093306, 21673346, 20235638, 23688327
- IFNA17 (interferon alpha 17): PMID 22042945, 21486117, 23213552, 23093306, 21994752, 23943384
- IL10 (interleukin 10): PMID 22729151, 21487108, 22354390, 21723621, 21723621, 23962110
- IL6 (interleukin 6): PMID 22729151, 23985706, 23985706, 25003720, 25003720, 22956581
- LDHA (lactate dehydrogenase A): PMID 22507774, 23768636, 23707191, 23259064, 21192964
- MT4 (metallothionein 4): PMID 19941945, 20950436, 23440065, 22405288, 24794751, 21233535
- PLXNA3 (plexin A3): PMID 22069064, 20130471, 21435647, 22321592, 19935382
- PPARG (peroxisome proliferator activated receptor gamma): PMID 24056581, 23972127, 21257720, 19805555, 19805555, 22931421
- SLC17A5 (solute carrier family 17 member 5): PMID 21793271, 21867364, 21271167, 21769770, 22930502
- SRY (sex determining region Y): PMID 24507237, 23298339, 22592718, 22343174, 22336829, 24144899
- TCOF1 (treacle ribosome biogenesis factor 1): PMID 22541081, 24413564, 23122231, 22973556, 23303810, 22024081
- TK2 (thymidine kinase 2): PMID 22236280, 22132978, 22385435, 24292225, 21444706
- TNF (tumor necrosis factor): PMID 21703248, 21838782, 24041534, 20482831, 22463776, 19959189
- TP53 (tumor protein p53): PMID 24503641, 24503698, 21064094, 22355273, 23688327, 21524306
- UGT2B7 (UDP glucuronosyltransferase family 2 member B7): PMID 23887364, 22462748, 23887362, 24631340, 21856742, 24400440
